GO term: P-type monovalent copper transporter activity
Species: Candida tropicalis MYA-3404
Database: Gene Ontology annotations
Description: Enables the transfer of a solute or solutes from one side of a membrane to the other according to the reaction: ATP + H2O + Cu+(in) = ADP + phosphate + Cu+(out).
Identifier: GO:0140581
Parent terms: is a copper ion transmembrane transporter activity; is a P-type ion transporter activity; is a ATPase-coupled monoatomic cation transmembrane transporter activity
Aspect: molecular function
Evidence codes: IEA electronic annotation

Genes annotated directly (1):
- CRP1 (Crp1p): enables, IEA
